Organism: Homo sapiens
Source: ChEA3 tissue library, colon
Content: genes co-expressed with the factor in samples of this tissue

Co-expressed genes (300):
CDY22P, OFD1P5Y, RAB9AP2, OR2J1, OFD1P11Y, RP11-1K3.1, XKRYP6, MGAT2P1, RP11-502M1.1, CDY17P, RAB9AP4, ADAM24P, PPIAP17, RP11-90P16.1, BIRC8, OR9G2P, CDY2B, RP11-216N14.10, RP11-332G1.1, AADACL4, ZCCHC13, RP11-2G1.2, AC007322.1, CDY2A, CTD-2535P7.1,
PUDPP3, PGAM1P9, CDY1, OR9R1P, RP11-345P4.11, OR4G3P, YBX1P9, ZNF886P, RP11-294C11.7, RP11-554D14.5, TSPY11P, OR56A7P, CTD-2535P7.2, RP5-1068H6.1, RP11-242C24.3, MSGN1, RP11-692E14.1, CICP13, RP11-66C24.1, PRAMEF27, KYNUP3, TRIM60P13, GALP, OR1N1, PGAM4P1,
KRT18P49, SSMEM1, RP11-758I14.2, RP11-349A22.2, SRGNP1, YR211F11.2, RP11-459D20.1, RPL12P36, GOLGA6L11P, RP11-499P1.1, MTND2P19, CTD-2183H9.7, RP11-54J7.2, OR10Q1, LCE3D, RP11-569D9.5, AC127383.1, TMPOP1, IQCF2, CTD-2311A18.1, KRTAP1-4, GAPDHP17, OR4B1, RP11-108M12.2, OSBPL9P4,
RP11-348A7.1, MAGEB4, HNRNPA1P63, ELOCP30, AC002523.1, RARRES2P5, FAM197Y7, CDY7P, RP11-606P2.1, MSRB1P1, IGLVIV-59, RP11-790J24.2, SYF2P1, MTCO2P4, NTF6G, CYP2A13, OR1F12P, RP11-513D4.1, RP11-216P16.7, HTR3D, OR5W2, RP11-504E21.1, XXBAC-B33L19.15, RP11-448N11.1, MOGAT1,
RP11-775E10.1, RP11-666A1.7, KRTAP3-4P, RP11-211A18.2, OR8G7P, RP11-58H15.3, CICP1, RP11-81B23.1, OFD1P13Y, RP11-746P2.6, KRTAP16-1, SNX33P1, RP11-640I15.2, RP11-751L19.1, AF238380.8, ZSWIM5P2, UBTFL2, MTCYBP27, KRTAP4-8, OR5W1P, RP11-115A14.1, OR1E1, RP11-266L9.3, ADIG, OR10J4,
SMARCE1P7, OR11H12, RP11-30P21.2, OR9A2, GNAI2P2, RP11-213G2.5, SFTA3, TEX13A, CTXN3, TTC39DP, RP11-244B22.7, OR5A1, AGGF1P8, RP11-715F10.6, OR4G11P, WBP2P1, IL3, KRTAP3-3, MTND5P22, OR3A3, OFD1P4Y, OFD1P18Y, OR4D5, OR6U2P, MTND4P1,
RFPL3, OR13C3, XXYAC-YM21GA2.1, CTC-479C5.6, CTD-2144E22.11, CDY1B, OR5M2P, GHRHR, FABP5P13, OR5BB1P, ODF4, TBL1YP1, RP11-498E11.2, DPRXP5, RP11-115D7.3, OR8J3, OR6C6, IFNWP9, RP11-703P11.1, AC006366.3, KCNJ18, PRNT, OR52S1P, ARL5AP1, CCDC54,
RP1-290I10.2, GM2AP1, LRRC37A12P, OR10J5, XXBAC-BPG111L9.8, FAM149B1P1, RP11-561N12.8, RP11-345K9.3, OR7H2P, ZPBP, OR2W1, VN1R31P, MTCO1P52, OFD1P10Y, RP11-552E4.2, MRM3P2, RP13-395E19.4, CDRT15P5, CDY18P, CTB-14A14.1, RNASEH1P2, FOXN4, SERPINA13P, OR4F4, RP11-404G16.2,
RP11-332P22.2, CENPUP1, OR7G2, RP11-551G24.3, UBTFL1, ZNF619P1, MTND5P17, PGLYRP4, GOLGA8Q, DUX4L46, APOBEC2, AC009518.3, RP11-366M4.6, GOLGA8T, SALL4P5, DUX4L31, CUBNP2, RP11-104H15.12, RP11-358N4.6, RP11-1109M24.15, OR1E3, AC093850.1, DMRT3, PIGPP2, MUC22,
GTF3AP5, RP11-118H4.3, KLK9, ATP6V1G1P2, CDC27P1, RP11-20D14.4, VN2R1P, HSFY3P, OR2B2, FBXO39, RPL26P34, RP11-638L3.4, AC009477.7, HMGB3P12, CTB-25J19.1, RP11-614F17.1, RP11-206P5.2, MTCO3P11, OR10G1P, OR2M7, RP11-220H4.2, USP24P1, TRMT112P7, RP11-702L6.1, SEPTIN14P1,
RP11-453D16.1, KYNUP1, LL22NC03-123E1.5, RP4-743O11.1, RP11-526I8.2, ZNF709, C11orf98P1, NPM1P28, OR8S1, RPSAP71, PTPN2P1, OR2V1, CTD-2545G14.2, RP11-86K22.1, RP11-154P18.2, RP11-111G20.3, OR4D11, CDY19P, RP5-1012F16.2, TGIF2P1, RPS3AP35, AC074117.13, ZNF736P5Y, NPS, RPS23P5,
RP11-296L22.7, CTD-2122P11.1, CTD-2139B15.1, MED6P1, OR2E1P, OR11I1P, ZFYVE9P2, MTATP6P20, RP11-500G9.1, CTB-23I7.3, CTD-2126E3.5, CTB-23I7.2, OR4F17, OR52N5, AC006539.3, AP003385.2, OOSP2, OR4A45P, AP000654.5, RP11-444C12.1, RP11-2H8.4, OR1P1, TXNDC2, AC092570.4, NTMT2

Transcription factor: CDX4 (caudal type homeobox 4)
